# Syrinx Formation

Organism: Homo sapiens
Source: Harmonizome dataset DisGeNET Gene-Disease Associations
Set type: disease
Association: gene-disease associations curated from genetic association studies
Measurement: genetic association by data aggregation from genome-wide association and other genetic association studies

Genes (17):
- ADCY10 (adenylate cyclase 10)
- CD6 (CD6 molecule)
- CREBBP (CREB binding lysine acetyltransferase)
- CSF2 (colony stimulating factor 2)
- EPO (erythropoietin)
- ERLEC1 (endoplasmic reticulum lectin 1)
- ESR1 (estrogen receptor 1)
- ESR2 (estrogen receptor 2)
- EYS (EGF-like photoreceptor maintenance factor)
- FLNA (filamin A)
- GPER1 (G protein-coupled estrogen receptor 1)
- IFNB1 (interferon beta 1)
- INSRR (insulin receptor related receptor)
- LAMC2 (laminin subunit gamma 2)
- PAEP (progestagen associated endometrial protein)
- PCDH17 (protocadherin 17)
- SOX6 (SRY-box transcription factor 6)

Link: https://www.disgenet.org/browser/0/1/0/C0039147
